# egfrindependent

Organism: Homo sapiens
Source: Harmonizome dataset GeneRIF Biological Term Annotations
Set type: biological term
Association: gene-biological term associations from literature-supported statements describing functions of genes
Measurement: association by literature curation

Genes (9):
NFKB1, GRP, JUN, AKT1, GRPR, NKD2, PTTG1, EGFR, TGFA
